Organism: Homo sapiens
Source: MSigDB 2026.2.Hs, GO biological process

Members (46):
- ADCK1 (aarF domain containing kinase 1)
- AGK (acylglycerol kinase)
- APOO (apolipoprotein O)
- APOOL (apolipoprotein O like)
- BCS1L (BCS1 ubiquinol-cytochrome c reductase complex chaperone)
- CHCHD10 (coiled-coil-helix-coiled-coil-helix domain containing 10)
- CHCHD3 (coiled-coil-helix-coiled-coil-helix domain containing 3)
- CHCHD6 (coiled-coil-helix-coiled-coil-helix domain containing 6)
- CIBAR1 (CBY1 interacting BAR domain containing 1)
- COX18 (cytochrome c oxidase assembly factor COX18)
- DNAJC11 (DnaJ heat shock protein family (Hsp40) member C11)
- GHITM (growth hormone inducible transmembrane protein)
- HSPA9 (heat shock protein family A (Hsp70) member 9)
- IMMT (inner membrane mitochondrial protein)
- LETM1 (leucine zipper and EF-hand containing transmembrane protein 1)
- MAIP1 (matrix AAA peptidase interacting protein 1)
- MICOS10 (mitochondrial contact site and cristae organizing system subunit 10)
- MICOS13 (mitochondrial contact site and cristae organizing system subunit 13)
- MICU1 (mitochondrial calcium uptake 1)
- MIMS1 (mitochondrial inner membrane structural 1)
- MTX1 (metaxin 1)
- MTX2 (metaxin 2)
- MTX3 (metaxin 3)
- NDUFA13 (NADH:ubiquinone oxidoreductase subunit A13)
- OMA1 (OMA1 zinc metallopeptidase)
- OPA1 (OPA1 mitochondrial dynamin like GTPase)
- OXA1L (OXA1L mitochondrial inner membrane insertase)
- PINK1 (PTEN induced kinase 1)
- ROMO1 (reactive oxygen species modulator 1)
- SAMM50 (SAMM50 sorting and assembly machinery component)
- SLC25A46 (solute carrier family 25 member 46)
- STARD7 (StAR related lipid transfer domain containing 7)
- TAFAZZIN (tafazzin, phospholipid-lysophospholipid transacylase)
- TIMM10 (translocase of inner mitochondrial membrane 10)
- TIMM10B (translocase of inner mitochondrial membrane 10B)
- TIMM13 (translocase of inner mitochondrial membrane 13)
- TIMM22 (translocase of inner mitochondrial membrane 22)
- TIMM29 (translocase of inner mitochondrial membrane 29)
- TIMM8A (translocase of inner mitochondrial membrane 8A)
- TIMM8B (translocase of inner mitochondrial membrane 8 homolog B)
- TIMM9 (translocase of inner mitochondrial membrane 9)
- TMEM11 (transmembrane protein 11)
- TMEM126A (transmembrane protein 126A)
- TOMM70 (translocase of outer mitochondrial membrane 70)
- UQCC3 (ubiquinol-cytochrome c reductase complex assembly factor 3)
- YME1L1 (YME1 like 1 ATPase)

Set: GOBP_INNER_MITOCHONDRIAL_MEMBRANE_ORGANIZATION
inner mitochondrial membrane organization
Exact source: GO:0007007
